Organism: Mus musculus
Source: Enrichr library Allen Brain Atlas
Set type: genes expressed above or below the brain average in a brain structure
Resource: http://www.brain-map.org/

Up-regulated or higher (301):
Abca1 Abca6 Abcc10 ACSM2A Adamts3 Adamtsl4 Adhfe1 Adora3 Agtr2 Aida Akap8 Aktip Alg14 Alkbh6 Ankrd9 Ano10 Ap1ar Ap1m2 Ap4e1 Apln Aqp2 Asb17 Atp6v1g3 Batf Bcas1
Bche Bcl2 Best1 Brca1 Btbd2 C19ORF45 C2cd2 C3ORF14 C5ORF63 C7ORF49 C8ORF82 C9orf72 Cacybp Calcb Cask Ccna2 Cd2ap Cd55 Cdnf Cdv3 Cdx4 Cep290 Cfap70 Chat Clcn6
Cmc1 Col14a1 Coxfa4l2 Cpne1 Cpne3 Cpvl Crebl2 Crygn Gip Ctsw Cxxc4 Dach2 Dbh Ddx10 Dgcr2 Dhtkd1 Diaph1 Dmp1 Dnajc15 Dok3 Dsc2 Dtx3l Dusp22 DYNLT1 Eci2
Eef1akmt2 Ell3 Epc2 Esrp2 Fam120b Fam8a1 Fbxl18 Fbxo5 Fchsd2 Fen1 Fes Fgd1 Ftmt Fyb2 Gabpb1 Gal3st1 Gbp2 Gemin8 Ghrl Glis2 Gmppb Gnat1 Gne Golim4 Golt1a
Gpld1 Gpr68 Gpsm1 Greb1 Gtf2a1l Hars1 Hccs Hddc2 Hibch Hjv Hoxc10 Hsdl1 Idi1 Igsf10 Il1rl1 Ing3 Ipo8 Isl2 Itga3 Itga9 Itgb1bp2 Itpr3 Itsn2 Jak1 Katnip
Kcng2 Kcnj14 Kcnrg Kctd10 KIAA0586 KIAA1407 Klk10 Klk14 Lgals1 Lhx4 Lipa LOC101928991 Lpcat2 Lrrc26 Lrrc49 Lyg2 Lyzl6 M6pr MAGEA11 Maoa Mapkbp1 Mecp2 Med31 Mogs Mphosph9
Mrm1 Mtap Mtif3 Muc5b Mutyh Myom2 Ncf1 Neurod4 Nfkbib Nif3l1 Ninj1 Nipbl Nod1 Nsd2 Nsmaf Nup210l Oprm1 Or4b1 Orc3 Ostf1 P2rx5 P2ry2 Pacrg Pard3b Pard6a
Parva Pcdh9 Pdcd2 Pdcl3 Pdgfd Pfdn2 Pfdn4 Pfkfb2 Pgm3 Phip Phox2b Phtf1 Pias4 Pkmyt1 Plau Plin5 Polg2 Polh Pomt1 Ppig Ppl Ppp1r3g Ppp3r2 Pstpip1 Ptger2
Rac3 Rassf6 Rbak Reg3a Rel Relb Rgp1 Rhbdd1 Rhbdd3 Rnaseh2a RNF113A Rpain Rpgrip1l Rpp30 Runx2 Ruvbl2 Rwdd1 S1pr2 Sanbr Saxo6 Scamp1 Scgb3a1 Sdf2 Sele Sem1
Senp5 Sesn2 Sftpc Shcbp1 Shisal2b Slbp Slc10a4 Slc27a3 Slc37a4 Slc41a2 Slc6a2 Sntg2 Spaca4 Spdef Spdya Spem1 Spr St6galnac1 Stk32a Supv3l1 Surf2 Syt3 Tacr1 Tasp1 Timm10
Timm8a1 Tm2d1 Tmco6 Tmem86b Tnfrsf17 Tnk2 Tnks Tnni1 Top1mt TPD52L3 Tpra1 Trappc1 Trex2 Trim14 Trim24 Trim36 Trim42 Tsks Tspan12 Ttk Txnrd1 Ube2u Ube3d Ubr1 Ufd1
Upp2 Usp6nl Utp14a Uts2 Vgll2 VN1R4 Vsx1 Wdr44 Wdr59 Wnt10b Wtap Wwox Xk Xkr6 Yeats2 Zbtb8os Zdhhc1 Zfp30 Zfp354b Zfp526 Zfp592 Zfp689 Zmym1 ZNF420 ZNF449
Zscan21

Down-regulated or lower (300):
Lcn9, Dpy19l2, Cd46, C9ORF40, Ephx3, Kdm6a, Npy2r, Upk3b, Spaca1, Jam2, Rnase13, Pkn2, Vax1, Adam20, Xrcc4, Ms4a13, Zcchc9, Rpp21, Crls1, Or6a2, Fsd2, Mpzl3, Scarf2, Ttll6, Loxl1,
Med7, Kcp, Aspn, Lama4, Poglut2, Ninl, Cst11, Cryz, Slc6a19, Naga, Adam11, Erbin, Pnrc2, Cntln, Sh3yl1, Usp18, Tap2, Hscb, C2ORF73, Slfnl1, OR7C1, Tas2r146-ps1, Itgam, Mboat1, Sp8,
Or10q1, Pkp4, Dennd10, Prr9, Cldn19, Nat8b-ps, Spata1, Hacd4, Klf6, Gpr4, Adamts13, COMMD3-BMI1, Myod1, Tmprss11f, Setbp1, Tmem144, Heca, Maml3, Krt6b, Ulbp1, Srpk3, Aebp1, Gnat2, Cndp1, Calml4,
Or2v2, Tmem79, Lgsn, Dnali1, Sebox, Nkain3, Tbc1d21, Lrit1, Scn7a, Hdac10, Tfap2d, Slc6a6, Rasl11a, Slc66a1, Ston1, Zpld1, Rfx3, Ccdc63, Mycbpap, Mkrn1, Mmp27, Dapk2, Spic, Slc1a3, Tagln2,
Pard6g, Gpx8, Msx1, Adgrg6, C1ORF177, Gp6, Clrn1, Lrr1, Krtcap3, Aadac, Gngt1, Crip1, Rab34, Mfsd2b, Lrrc40, Hk3, Ncor1, Alg3, Chrne, Xrcc2, Zfp579, Zdhhc23, Nupr1, Mageb5, Or10w1,
C16ORF52, Bspry, Prph2, Spns3, Rnf169, Tmem171, Tlr9, Msr1, LOC101929327, SLCO6A1, Il13ra1, Nxph2, Smagp, Mtbp, Wdr86, Cdc42ep5, Zfp667, C10ORF62, Il34, Tdrd1, Ehd2, Scgb3a2, Myom3, Slurp1, Trem1,
Tas2r142-ps5, Kprp, Bpifb4, D2hgdh, Gtf2a2, Itih1, Taar9, Gpx7, Dapp1, Dytn, Ung, C12ORF56, Rbpms, Bhlhe23, Ctxn2, Usp43, Clec4g, Rbbp8, Cldn7, Ankrd44, ZNF384, Usp42, Emp3, SLCO1B3, C7ORF31,
Unk, Hpx, Ap4m1, Zswim3, Clcc1, Mrpl14, Stoml3, Nudt6, C1d, Fancb, Slc25a35, Itga1, Tinagl1, Aspm, Cct6b, Gpr15, Trip13, Selenov, Ifi35, Ccdc134, Slc44a4, Tspan10, Arl13a, Or6k2, Cysltr2,
Or56a4, Eps8l3, Sectm1b, Engase, Tnfaip8l1, C1qtnf2, Eno4, Gbp6, Slc47a1, C3ORF52, Cenpk, Hyal1, Bnip2, Tmem196, Nfkbil1, Fblim1, Or2t6, Cabp2, Rad51ap1, Rfc4, Zdhhc12, Fshr, Cd320, Ppef2, Ltf,
Fcgr2b, Oip5, Rbm44, Srms, Uqcrq, Col8a1, Tnfsf13, KIF4A, Ramp2, Fancd2, Crabp2, Epor, Trib3, Or8d4, Kcnh6, Ccdc180, Svbp, Adamts15, Dpt, Igsf6, Nccrp1, Dmbt1, Efcab6, Nek8, Alpi,
Tceal7, Foxa1, DUSP13, Arsk, Cyb5r4, Fzd2, Plcb3, Serp1, Hnf4g, Coq8b, Vwa3a, Mid1, Rnf144a, Anxa13, Tdg, Plek2, Klk4, Wbp2nl, Rnf2, Or10s1, Limk1, Ercc8, Ppp1r27, Fjx1, Ttll3,
Tfap2e, Gemin4, CSHL1, Npas2, Il4, Gin1, Wnt5a, Fbxo6, Fxyd1, Mefv, Prelid2, Plxnc1, Gpr33, Mmp21, Gpc6, KIAA1804, Abl2, Rbp3, Lpar5, Epsti1, ZNF7, C1qb, Dapl1, Omp, Mtfr1

Gene list: Supratrigeminal nucleus
